Organism: Homo sapiens
Source: ChEA3 tissue library, all tissues
Content: genes co-expressed with the factor in samples of this tissue

Co-expressed genes (300):
ARPP21, ZBTB18, MPPED1, ANK2, GRIN2B, ADCY1, GUCY1A2, PLPPR4, NRXN1, CAV3, R3HDM1, MYL11, SATB2, CHL1, PLXNA4, KLHL41, TCF4, CAVIN4, ZEB2, RYR1, SCN2A, TMOD2, MYL1, MYBPC1, RP11-766F14.2,
CALM1, DLG2, TNNT3, ENO3, RBFOX1, ATRNL1, TNNI1, TNNC2, ZNF106, CADM2, TNNI2, MYOT, CASQ1, PDE4DIP, CACNA1S, HSPB2-C11orf52, SGCA, TXLNB, MYT1L, DLGAP1, BIN1, EPHA5, ATP2B2, NEB, CA3,
SLN, MYOZ1, BHLHE22, CH17-472G23.4, GABRA4, MYF6, HCN1, TMEM38A, PYGM, ATP2A1, PPP1R3A, TTN, CACNB1, MYADML2, AMPD1, KLHL40, AKT3, XIRP2, CAMK2A, STAC3, SMTNL1, GRM5, AKAP6, ZYG11B, VGLL2,
CSRNP3, NT5C1A, MYOM3, ATP8A1, SRL, CACNG1, ACTC1, SCN4A, UNC45B, COX6A2, AGAP2, C10orf71, GRIA2, LRRC39, DOCK3, APOBEC2, TRDN, CORO6, PTPRD, CPNE6, OBSCN, NAPB, MYO5A, PDLIM3, MYPN,
DNM3, SNAP91, FITM1, RPL3L, ATP1A2, SYPL2, HSPB3, SCN1B, DDN, PRKAG3, CDK5R1, STYXL2, CAP2, CAMK2B, ASB2, APC, MYBPC2, SMTNL2, KALRN, PGAM2, KIF5A, DHRS7C, CACNA2D1, FHL1, CKM,
PPFIA2, MYH2, ANKRD23, TMOD4, FBP2, PRKCB, LMOD2, SV2B, CHN1, TRIM54, HERC1, CLASP2, AK5, MYLK2, MTURN, PLPP7, JPH2, CMYA5, RAP2A, MYO18B, SHISA4, CHRM1, SYT1, MYOM1, ABLIM2,
KCNQ5, CELF2, FRY, DUSP13B, IQCJ, SMCO1, DACT1, FBXO40, IP6K3, ANKS1B, DCLK1, HJV, PPP1R3C, ASB5, HIVEP2, SLCO1C1, ACTA1, CLCN4, TNNC1, ENC1, TNNT1, MAP1A, SLC1A2, SMYD1, HSPB2,
LRRC14B, PPDPFL, SYNPO, KIDINS220, SLC17A7, YWHAG, RAPSN, KCNJ9, CHD5, KCNA2, MYBPH, CALML6, SMPX, RBM24, IDS, KLHL38, SYT16, GRIN2A, PSD, SNAP25, LDB3, PHF24, PPP2R2C, KCNC2, GRIN1,
SYN2, PROB1, CUX2, KCNT1, USP13, NRGN, CEP170, VSNL1, KCNJ12, FAIM2, ACTN2, TCAP, TMEM151B, SLC6A17, DLG4, PRKCE, ALPK3, PEX5L, PRKACB, NRXN2, RPL7P3, CADM3, PNMA8B, ABRA, SLC12A5,
SYP, RTN2, FAM163B, NBEA, TAFA1, PPP3CB, DNAJC6, HPCAL4, PEBP4, ASB10, YIPF7, TPM2, RAB3A, NCDN, DOK6, AGL, SEPTIN5, KIF3C, PERM1, NCS1, ZNF91, UCP3, NDRG2, MYOG, NEURL1,
JPH1, KLHL31, LDLRAD4, UNC13A, NCAM1, CYRIA, UBR3, CAND2, OPCML, PADI2, SULT4A1, SVIL, GAS7, KIF1B, PCLO, ADSS1, PRKAR1B, PCDH9, SYN1, PKIA, GNAO1, FAT3, RPH3A, PFKM, STX1B,
MYO18A, SNCB, ATP9A, MYOM2, SLC44A5, PHYHIP, VAMP2, SYNM, SGCG, DYNC1I1, B3GALT2, EPHA6, MYOZ3, MSS51, HPCA, CABP1, LRRC2, ADAM22, RP3-403A15.5, SCN2B, REEP1, ATP1B4, SPARCL1, SEPTIN8, GABRG2

Transcription factor: MEF2C (myocyte enhancer factor 2C)
